# regulation of intracellular signal transduction

Organism: Drosophila melanogaster
Source: Gene Ontology annotations
Aspect: biological process
Further genes annotated only to more specific terms: 418
Evidence codes: IBA biological aspect of ancestor; IEA electronic annotation

Any process that modulates the frequency, rate or extent of intracellular signal transduction.

Genes annotated directly: involved in, IBA (9):
CG17625, Pp2C1, raskol, sigmar, vap, RasGAP1, CG34377, SKIP, Nf1

Genes annotated directly: involved in, IEA (4):
Crk, Csk, Src42A, Src64B

Identifier: GO:1902531
Synonyms: regulation of intracellular signaling cascade; regulation of intracellular signaling chain
Parent terms: is a regulation of signal transduction
Regulates: regulates intracellular signal transduction
Child terms with annotated genes: regulation of TOR signaling (64); regulation of intracellular steroid hormone receptor signaling pathway (10); regulation of hippo signaling (93); regulation of cytoplasmic pattern recognition receptor signaling pathway (1); regulation of canonical NF-kappaB signal transduction (11); regulation of MAPK cascade (139); regulation of calcium-mediated signaling (18); regulation of small GTPase mediated signal transduction (88); regulation of phosphatidylinositol 3-kinase/protein kinase B signal transduction (28); regulation of SMAD protein signal transduction (8); regulation of stress-activated protein kinase signaling cascade (5); regulation of cAMP/PKA signal transduction (8); regulation of endoplasmic reticulum unfolded protein response (4); regulation of non-canonical NF-kappaB signal transduction (1); regulation of signal transduction by p53 class mediator (4); regulation of cell cycle checkpoint (6); negative regulation of intracellular signal transduction (151); positive regulation of intracellular signal transduction (226); regulation of SREBP signaling pathway (1); regulation of intrinsic apoptotic signaling pathway (9)
